nuclear type mitochondrial complex I deficiency 23
Mus musculus, Alliance of Genome Resources disease annotations

A nuclear type mitochondrial complex I deficiency that has material basis in homozygous or compound heterozygous mutation in the NDUFA12 gene on chromosome 12q22.

Identifier: DOID:0112087
Synonyms: MC1DN23
Parent terms: is a autosomal recessive disease; is a nuclear type mitochondrial complex I deficiency
Evidence codes: IEA electronic annotation

Associated genes (1):
- Ndufa12 (NADH:ubiquinone oxidoreductase subunit A12): implicated via orthology, IEA based on NDUFA12 (Hsa)
